microRNA set: Rrn3
Species: Mus musculus
Database: miEAA, miRTarBase mature

microRNAs (3):
mmu-miR-1960, mmu-miR-466q, mmu-miR-3102-5p
